OMIM Gene-Disease Associations
Organism: Homo sapiens
Source: Harmonizome
Disease- or phenotype-causing gene mutations for heritable human diseases or phenotypes curated from biomedical publications

baraitser-winter syndrome 1: ACTB
angelman syndrome: MECP2, UBE3A
  OMIM mapping confirmed by DO. [SN]. (Human Disease Ontology, DOID_1932)
spinocerebellar ataxia 5: SPTBN2
retinitis pigmentosa 42: KLHL7
choroid plexus papilloma: TP53
  OMIM mapping confirmed by DO. [SN]. (Human Disease Ontology, DOID_2626)
retinitis pigmentosa 43: PDE6A
nephronophthisis 12: TTC21B
retinitis pigmentosa 69: KIZ
hypobetalipoproteinemia: APOB
wegener granulomatosis: WG
  An autoimmune disease that is a vasculitis that is located_in lung, located_in kidney, located_in skin resulting from an autoimmune attack by antineutrophil cytoplasmic antibodies against small and medium-size blood vessels. (Human Disease Ontology, DOID_12132)
riboflavin deficiency: SLC52A1
retinitis pigmentosa 35: SEMA4A
wilson-turner syndrome: HDAC8
{esophagitis, eosinophilic, 1}: EOE1
[ezetimibe, nonresponse to]: NPC1L1
[hex a pseudodeficiency]: HEXA
{restless legs syndrome 6}: RLS6
smith-lemli-opitz syndrome: DHCR7
  OMIM mapping confirmed by DO. [LS]. (Human Disease Ontology, DOID_14692)
angio serpiginosum: AGSPX
{hypertrypsinemia, neonatal}: CFTR
vesicoureteral reflux 5: VUR5
wiskott-aldrich syndrome 2: WIPF1
fanconi renotubular syndrome 1: GATM
prostate cancer 1: RNASEL
tourette syndrome: GTS, SLITRK1
  A tic disorder that is characterized by multiple physical (motor) tics and at least one vocal (phonic) tic present for more than a year. (Human Disease Ontology, DOID_11119)
piebaldism: KIT, SNAI2
  OMIM mapping confirmed by DO. [SN]. (Human Disease Ontology, DOID_3263)
agammaglobulinemia 2: IGLL1
retinitis pigmentosa 22: RP22
retinitis pigmentosa-50: BEST1
joubert syndrome 19: ZNF423
